microRNA set: RP11-531A24.5
Species: Homo sapiens
Database: miEAA, NPInter mature

microRNAs (3):
hsa-miR-1251-5p, hsa-miR-145-3p, hsa-miR-670-5p
